# inositol phosphate catabolic process (GO:0071545)

Organism: Caenorhabditis elegans
Source: WormEnrichr library GO Biological Process GeneRIF Predicted zscore
Set type: genes predicted for the term from their co-expression with genes already linked to it

Genes (200):
aakg-1, abts-3, ace-2, acy-3, aex-3, akap-1, apa-2, atgp-1, B0198.3, bam-2, bar-1, blmp-1, bug-1, C11E4.6, C34F6.10, camt-1, cca-1, cdh-1, ceh-18, cest-26, cfi-1, cpna-5, cst-2, daf-5, daf-8,
dapk-1, deb-1, dep-1, dgk-1, dip-2, dlk-1, dnbp-1, dyc-1, dyn-1, dys-1, eat-6, egl-10, egl-15, egl-19, egl-30, egl-4, egl-44, egl-8, epg-5, ephx-1, eps-8, exc-5, exc-7, F07C6.4, F13D2.1,
F26F12.3, F28C1.3, F32B5.7, F39C12.1, F43B10.1, F46G10.2, F54D1.6, F55H12.3, fln-2, fmil-1, frm-1, frm-3, frm-7, gbb-1, gck-4, gei-1, gfrl-1, gid-2, gon-2, gpb-1, gpcp-1, H11E01.3, hda-4, hgap-2, hif-1,
hlb-1, hlh-30, inx-1, ist-1, jac-1, jph-1, K05F1.6, K09F5.6, kcc-2, kin-1, kin-2, kin-29, klc-2, klp-4, kpc-1, let-805, lev-10, lfi-1, lim-9, lin-14, lin-17, lin-2, lin-59, lrk-1, lrp-2,
lst-6, M02E1.1, madd-2, magi-1, mgl-2, mig-38, mig-39, miz-1, mlk-1, mnk-1, mpz-1, mrp-1, ncr-1, ncx-2, nep-2, nep-21, nhr-119, nhr-3, nhr-45, nhr-88, nhx-4, nkb-1, nlr-1, nrx-1, olrn-1,
pac-1, par-1, pde-4, pde-6, pes-7, pezo-1, pitp-1, plc-1, plx-1, plx-2, pry-1, ptp-1, ptp-3, rbc-1, rig-1, rig-3, rig-6, rpm-1, saeg-1, sem-4, shn-1, slo-1, sma-9, soc-2, spc-1,
spv-1, sup-37, syg-1, T13H5.1, T23F2.2, T28D6.4, tax-6, tbc-14, tln-1, tom-1, tpa-1, tps-1, tub-2, unc-10, unc-103, unc-116, unc-13, unc-14, unc-16, unc-18, unc-2, unc-33, unc-36, unc-43, unc-44,
unc-49, unc-51, unc-53, unc-68, unc-70, unc-73, unc-79, unc-80, unc-82, unc-83, unc-9, vab-10, vhp-1, W03G11.4, W06H8.6, wdfy-3, wdr-62, Y39G10AR.11, Y43F8C.3, Y54G2A.26, Y64G10A.7, ZC190.4, zfh-2, zfp-1, zoo-1
